Phenotype: abnormal cilium morphology in the pronephric kidney
Species: Xenopus tropicalis
Database: Xenbase phenotype annotations
Description: A morphological abnormality of the cilium in the pronephric kidney.
Identifier: XPO:0133426
Synonyms: Abnormal morphology of the cilium in the pronephric kidney

Genes whose perturbation gives this phenotype (1):
- traf7 (TNF receptor associated factor 7): morpholino injection PMID:37043537; CRISPR PMID:37043537
